Organism: Rattus norvegicus
Source: Gene Ontology annotations
Aspect: molecular function
Evidence codes: IBA biological aspect of ancestor; IDA direct assay; IEA electronic annotation; ISO sequence orthology; ISS sequence or structural similarity

Genes annotated directly (1):
- Lrat (lecithin retinol acyltransferase): enables, IDA PMID:14642897; IDA PMID:2253789; IDA PMID:8460936; IDA PMID:9244401; 4 more

GO term: phosphatidylcholine-retinol O-acyltransferase activity
Catalysis of the reaction: a 1,2-diacyl-sn-glycero-3-phosphocholine + all-trans-retinol--[retinol-binding protein] = a 2-acyl-sn-glycero-3-phosphocholine + an all-trans-retinyl ester + apo--[retinol-binding protein]. Recognizes the substrate both in free form and when bound to cellular-retinol-binding-protein, but has higher affinity for the bound form.
Identifier: GO:0047173
Parent terms: is a acyltransferase activity, transferring groups other than amino-acyl groups
